CDH10 (Homo sapiens): relations recorded in MSigDB transcription factor motif sets

CDH10 has its expression controlled by FOXA1; FOXF2; FOXI1; FOXJ1; FOXJ2; FOXM1; FOXO4; HAND1; HLF; HSF1; IL10; LHX3; MYOD1; NF1; NR1H4; ONECUT1; PAX4; PCBP1; POU2F1; POU3F2; TGIF1; VSX1; YY1.